Organism: Homo sapiens
Source: Harmonizome dataset HMDB Metabolites of Enzymes
Set type: metabolite
Association: protein-metabolite associations by manual literature curation
Measurement: association by literature curation

Genes (34):
- MOGAT2 (monoacylglycerol O-acyltransferase 2)
- DGAT2 (diacylglycerol O-acyltransferase 2)
- SLC27A1 (solute carrier family 27 member 1)
- LPL (lipoprotein lipase)
- LIPC (lipase C, hepatic type)
- APOE (apolipoprotein E)
- MOGAT3 (monoacylglycerol O-acyltransferase 3)
- MTTP (microsomal triglyceride transfer protein)
- CPT1A (carnitine palmitoyltransferase 1A)
- CPT1B (carnitine palmitoyltransferase 1B)
- APOC3 (apolipoprotein C3)
- APOA5 (apolipoprotein A5)
- LIPE (lipase E, hormone sensitive type)
- LIPA (lipase A, lysosomal acid type)
- P4HB (prolyl 4-hydroxylase subunit beta)
- LIPG (lipase G, endothelial type)
- PNLIPRP1 (pancreatic lipase related protein 1)
- PLB1 (phospholipase B1)
- LIPF (lipase F, gastric type)
- CES1 (carboxylesterase 1)
- APOB (apolipoprotein B)
- MGLL (monoglyceride lipase)
- CETP (cholesteryl ester transfer protein)
- PNPLA3 (patatin like domain 3, 1-acylglycerol-3-phosphate O-acyltransferase)
- PNLIPRP2 (pancreatic lipase related protein 2 (gene/pseudogene))
- APOA1 (apolipoprotein A1)
- PNPLA4 (patatin like domain 4, phospholipase and triacylglycerol lipase)
- CD36 (CD36 molecule (CD36 blood group))
- APOA4 (apolipoprotein A4)
- DGAT1 (diacylglycerol O-acyltransferase 1)
- PNLIP (pancreatic lipase)
- CPT2 (carnitine palmitoyltransferase 2)
- MOGAT1 (monoacylglycerol O-acyltransferase 1)
- CEL (carboxyl ester lipase)

Set: TG(20:0/24:1(15Z)/18:4(6Z,9Z,12Z,15Z))
Link: http://www.hmdb.ca/metabolites/HMDB45861
